GO term: mitochondrion-endoplasmic reticulum membrane tether activity
Species: Sus scrofa
Database: Gene Ontology annotations
Description: The binding activity of a molecule that brings together a mitochondrial outer membrane and an ER membrane either via membrane lipid binding or by interacting with a mitochondrial outer membrane protein, to establish or maintain the localization of the mitochondrion.
Identifier: GO:0140474
Synonyms: endoplasmic reticulum-mitochondrion membrane adaptor activity; endoplasmic reticulum-mitochondrion membrane tether activity; ER-mitochondrion membrane adaptor activity; ER-mitochondrion membrane tether activity; mitochondrion-endoplasmic reticulum membrane adaptor activity; mitochondrion-ER membrane adaptor activity
Parent terms: is a endoplasmic reticulum-organelle membrane tether activity
Aspect: molecular function
Evidence codes: IEA electronic annotation

Genes annotated directly (3):
- A0A8W4FG92: enables, IEA
- PDZD8 (PDZ domain containing 8): enables, IEA
- SELENON (selenoprotein N): enables, IEA
